Organism: Homo sapiens
Source: Enrichr library Rummagene transcription factors
Set type: gene sets mined from supplementary tables of open-access papers
Resource: https://rummagene.com/

Genes (86):
ADGRA3 ADIPOR1 ADIPOR2 AFDN AGAP3 AGFG1 AKT1 ATP10A BACE2 BANP BCL2 BRD7 BTBD3 CHD1 CLIP2 CTDNEP1 EEIG1 ELMO2 EPN1 FAM53B FAM81A FARP1 FASN GBA1 GPR161
GPX4 HNRNPUL1 HSF1 INPP4B ITPKB MAPK3 MARVELD1 MAZ MBD6 MBP MINDY2 MLLT6 MTPAP NOTCH1 NRCAM OTUD4 OXR1 PCIF1 PDZD8 PHLDA2 PIM3 PKMYT1 PPARGC1B PTGFRN PTP4A1
PTP4A3 RFNG RMND5A RNPEP RRS1 RYK SLC1A4 SLC25A16 SLC25A39 SLC44A1 SMARCB1 SOX13 SPSB2 ST3GAL5 ST6GAL1 TANC1 TBC1D20 TGIF1 TGIF2 TMC6 TMEM150A TMEM219 TRIB2 TRIM33 TTL
TYRO3 USF2 VGF WIPF1 WWTR1 ZBTB2 ZC3H7B ZCCHC14 ZFTRAF1 ZNF362 ZNF496

Gene list: PMC9314667-Table 1.xlsx-Regulons-USF2 USF2
Study: PMC9314667
